# regulation of RNA stability

Organism: Danio rerio
Source: FishEnrichr library Phenotype GeneRIF Predicted zscore
Set type: genes predicted for the term from their co-expression with genes already linked to it

Genes (51):
- ifng1 (interferon gamma 1)
- msgn1 (mesogenin 1)
- ndr2 (nodal-related 2)
- stm (starmaker)
- tbxta (T-box transcription factor Ta)
- gabrb2a (gamma-aminobutyric acid type A receptor subunit beta2a)
- ccnd1 (cyclin D1)
- fgf1a (fibroblast growth factor 1a)
- clstn1 (calsyntenin 1)
- gpr151 (G protein-coupled receptor 151)
- tbx16 (T-box transcription factor 16)
- camk1gb (calcium/calmodulin dependent protein kinase IGb)
- dkc1 (dyskerin pseudouridine synthase 1)
- brd2a (bromodomain containing 2a)
- hsp90aa1.2 (heat shock protein 90 alpha family class A member 1, tandem duplicate 2)
- her1 (hairy-related 1)
- bmp7a (bone morphogenetic protein 7a)
- apela (apelin receptor early endogenous ligand)
- bdnf (brain derived neurotrophic factor)
- ndrg4 (NDRG family member 4)
- cntn1b (contactin 1b)
- msi2b (musashi RNA-binding protein 2b)
- hsp70.3 (heat shock cognate 70-kd protein, tandem duplicate 3)
- stmn4 (stathmin-like 4)
- ccdc136b (coiled-coil domain containing 136b)
- vox (ventral homeobox)
- vrtn (vertebrae development associated)
- nsfa (N-ethylmaleimide-sensitive factor a)
- tcf7l2 (transcription factor 7 like 2)
- cxcr4a (C-X-C motif chemokine receptor 4a)
- snap25a (synaptosome associated protein 25a)
- wnt11 (wingless-type MMTV integration site family, member 11)
- gbx1 (gastrulation brain homeobox 1)
- cdkn1bb (cyclin dependent kinase inhibitor 1Bb)
- znfl1 (zinc finger-like gene 1)
- appb (amyloid beta precursor protein b)
- nipblb (NIPBL cohesin loading factor b)
- zic3 (zic family member 3 heterotaxy 1 (odd-paired homolog, Drosophila))
- eve1 (even-skipped-like1)
- elavl1a (ELAV like RNA binding protein 1a)
- cdx1a (caudal type homeobox 1a)
- tcf7 (transcription factor 7)
- pth4 (parathyroid hormone 4)
- her7 (hairy and enhancer of split related-7)
- ctnnb1 (catenin beta 1)
- mbpa (myelin basic protein a)
- leo1 (LEO1 component of Paf1/RNA polymerase II complex)
- cdx4 (caudal type homeobox 4)
- asb11 (ankyrin repeat and SOCS box containing 11)
- pou5f3 (POU domain, class 5, transcription factor 3)
- zic2b (zic family member 2 (odd-paired homolog, Drosophila) b)
